Organism: Homo sapiens
Source: Enrichr library Cancer Cell Line Encyclopedia
Set type: genes highly expressed in a cancer cell line relative to other lines
Resource: https://portals.broadinstitute.org/ccle/home

Genes (318):
ZDHHC22, SLC8A3, ADAM22, TMEM120B, PRIMA1, SIX6, PRPH, LOC100506354, KCNC1, CNTN2, KCNK3, ATP2B3, EML6, LSAMP, STX1A, RUNDC3A, SLC26A4, LINC02078, HPCAL4, RNASEH1, SYNPR, SDCCAG8, RALYL, SYNDIG1, RUNX1T1,
SLC24A4, FBN3, PPP1R17, LRFN5, PRDM6, STXBP5L, THSD7A, YWHAH-AS1, PDE2A, TMEM169, TACR2, NPTX1, FLRT1, CAMK2N2, SSTR2, SYT6, PDE1A, ATG2B, RHBDL3, DPF1, CDH5, PHYHIPL, BHLHE22, DCDC1, ADCYAP1R1,
TMEM145, MGC16703, GPR162, LOC643201, TCEAL2, SLC6A3, MFSD2A, SLC5A10, KIF26A, PABPC4, NHLH1, TP73, FXYD7, KIDINS220, GALNT13, LOC100134361, TP53I11, WFIKKN2, LOC100507043, CELF5, GPR26, AKAP5, KCNF1, PSTPIP1, SEC16B,
FIMP1, BTBD17, ZNF385C, LBX1-AS1, FSIP2, SYT14, LOC286002, PPP1R13B, WDR20, ADGRB3, MIR9-1HG, SLC8A2, TMEM130, FAM135B, TMEFF2, UNC5A, HEPACAM2, PAK5, LMO1, TMEM272, SLC17A6, PCDH9, PAX6, BEGAIN, DISP3,
GPR6, HLF, KIF5C, TRIT1, ACTL6B, ELAVL3, DCX, DLK1, ARHGAP19-SLIT1, CELF4, RTN1, LOC283731, NHLH2, KCNS2, PHYHIP, ST6GALNAC5, RTL5, GPR12, SCNN1G, TMEM35A, IL11RA, RFPL1S, MYT1L, BMP8B, EFS,
NEUROD2, LOC286467, PLEKHG4B, KCNJ12, DAPL1, ZNF287, PCYT1B, ALKBH1, DAND5, RAPGEF4, RBFOX3, FOXG1, SCNN1B, FEV, C16orf95, PCDHB9, RFPL3S, PCP4, LOC90834, PRDM13, KANK4, GPR88, LOC254312, CSRNP3, B3GAT1,
POMT2, MAPT, PLPPR1, SUSD4, LOC728052, LOH12CR2, ZNF594, TSPAN7, RELN, LOC100129794, RGS8, LOC441869, GABBR2, GABRB2, FRMPD3, FAM13C, TTYH2, LINC01551, TMEM59L, KRABD2, CA11, CRTAC1, NPC1L1, M1, LOC100506343,
BRINP1, FNDC5, KALRN, REEP1, INSM1, KIRREL2, SYNGR4, SYNJ1, SMTNL2, TSHR, ZFPM2, CBLN1, IGSF21, SLC18A3, NEUROD1, DPY19L3, HOXC5, CLCN5, ST8SIA2, MUC15, ST8SIA3, PAQR9, PDZD4, CDH24, CD5,
PGM5-AS1, PACS2, NXPH3, LOC100128288, NCAN, PHF21B, PCDH8, NRSN1, DUSP26, CUX2, RASL10A, MAGEA10, OPRK1, LOC100505483, RBM26-AS1, BEX5, CLVS1, SCG3, PROX1, TAFA5, GALNT16, RBFOX1, TMEM74, RPH3A, LOC100506388,
ESRRG, SPSB4, CHST9, KCNJ6, GAB3, KLC1, SHD, CCDC177, MTCL3, ATP1A3, STMN2, SCN3B, CREG2, ST18, RIPPLY2, DMRTB1, FXYD1, GRIK5, THBS3, ADAMTS5, TMOD2, UNC80, DCC, CDH23, CA10,
SEZ6L, CLSTN2, MMD2, GSG1L, GRIN3A, NALF2, LOC100505875, NEUROD6, NPPA, EMX1, ADAMTS8, INKA2, PGAP1, LOC100506659, ZDHHC15, NOS1, CHRNA1, SOX11, TRMT9B, LOC643355, COLEC11, CABP7, LOC284837, PLD5, TAGLN3,
GAP43, SLC7A14, HPCA, CTNND2, RASL11B, POU4F1, GRM8, MARK3, CELF3, MFAP4, LOC154872, MACF1, IMPG1, RNF112, LOC386597, PLAC9, SLC17A7, VIPAS39, VASH1, KCNJ3, PCSK2, AFDN-DT, RPRML, SNCB, PPFIA2,
SHF, MYCL, PGM5, KCNT2, ZC3H14, SEZ6, C1orf198, KPTN, SRRM4, UNC79, MEGF11, ATP6V1G2, CACNA2D2, NTRK1, AKT3, DPP10, DBH-AS1, ZNF839

Set: NCIH1694 LUNG
